Thyroid, Thymocyte
Mus musculus, singleCellBase

Papers: Myc controls a distinct transcriptional program in fetal thymic epithelial cells that determines thymus growth
Tissue: Thymocyte

Markers, PMID 31792212 (1):
Nkx2-1
